combined oxidative phosphorylation deficiency 16
Caenorhabditis elegans, Alliance of Genome Resources disease annotations

A combined oxidative phosphorylation deficiency that has material basis in homozygous or compound heterozygous mutation in the MRPL44 gene on chromosome 2q36.1.

Identifier: DOID:0111469
Synonyms: COXPD16; infantile hypertrophic cardiomyopathy due to MRPL44 deficiency
Parent terms: is a autosomal recessive disease; is a combined oxidative phosphorylation deficiency
Evidence codes: IEA electronic annotation

Associated genes (1):
- mrpl-44 (Large ribosomal subunit protein mL44): implicated via orthology, IEA based on MRPL3 (Sce), MRPL44 (Hsa)
